# ZFP28 (ZFP28 zinc finger protein)

Organism: Homo sapiens
Source: ChEA3 tissue library, circulatory
Content: genes co-expressed with the factor in samples of this tissue

Co-expressed genes (300):
TRAPPC11, MICU3, ZNF25, FER, ZNF528, HEMK2, IGIP, NPHP3, SPG11, BBS9, UBE3A, MAP2K4, ZNF470, UGGT2, RPS6KC1, TNKS, DMXL1, WDR5B, BTAF1, SH3YL1, MON2, KDM4C, ZNF841, ZNF12, PJA2,
BLTP1, SETD7, SLC25A46, TRAK2, BLTP3B, MAP3K7, ZMYM6, ZNF441, ATG2B, CPLANE1, UBR1, ZNF140, ZBTB41, MLH3, ALMS1, DNAJC10, GFPT1, MAP4K3, FRS2, RUFY3, UBR2, BEND6, SCRN3, FBXL4, GPR135,
COG5, PEAK1, MYO9A, ZNF160, RIC1, PRKG1, CHD9, MAML2, HCFC2, SNAPC3, CEP120, ZBTB38, RNF170, RAB3GAP2, SLC30A9, CLOCK, IBTK, PTAR1, RELCH, FBXO25, PAM, ZNF605, TBCEL, RHOT1, TRPC1,
TRIQK, MFN1, VWA8, ZMYND11, PTCD2, OXR1, PURA, DOP1A, FBXL3, PPP1R12A, VPS54, KLC1, COG3, WDR41, PDZD9, ETFDH, KIDINS220, DCAF6, RASA1, ARHGAP21, SSPN, NCKAP1, CNST, ERCC6L2, LTN1,
VPS13B, ZDBF2, ZNF577, SYNE1, TRIM23, NF1, ZDHHC17, BMPR1A, CC2D2A, AKAP11, FAM8A1, PPIP5K2, NBEAL1, RGPD8, USP45, NHS, USP46, VPS13A, EXOC6B, USP9X, DZIP3, FKTN, STXBP5, ANKIB1, VPS37A,
DST, ZRANB1, SCFD1, MIA3, AP4E1, ZNF594, TOMM70, TRPM7, USP33, CFAP44, ZNF776, RASAL2, UBR5, ZSCAN23, KLF12, TUBE1, ZNF621, DYRK2, SECISBP2L, KCNT2, DIS3, CATSPERT, DDR2, STAM2, RMDN1,
ZNF189, DCUN1D4, YAP1, ZNF197, RGPD6, TEAD1, CTC-493P15.2, SAMTOR, TMEM47, SNX13, MINDY2, ARMC3, BMS1P2, ZNF558, ARHGEF9, MAP9, DPY19L3, ZNF510, TASOR, MED13, SMAD5, LONRF1, ZNF44, TAOK1, RAB3GAP1,
PRDM5, ZNF148, RMP64, TCTN1, SHC4, CALD1, TBCK, MED13L, CRYBG3, FERMT2, IFT80, PPP3CB, WDR89, GOPC, EFR3A, PPM1A, GABRE, UBR3, ATXN1, NEK7, VPS8, ZNF106, ZNF354C, PPP2R3A, VPS13D,
RYK, SNX30, ALG1L2, HDAC9, RNF217, MINDY3, TNS1, ZNF280D, CCDC144BP, DTWD1, SERINC1, ZSCAN30, HECTD2, EDRF1, CLIP4, CHIC1, VCAN, AOPEP, ZSCAN29, NR3C1, ZNF514, ABCA8, RAB23, PPP3CC, RAD50,
NEK1, JAK2, SLC25A36, PCNX4, S100PBP, DCTN4, LNPEP, TASOR2, SPAG9, FSTL1, CDK6, TBL1XR1, MKLN1, JRKL, FNTA, NCOA2, GOLGA8N, TRIM4, PCNX1, ZNF84, CHD6, RAB11FIP2, DCAF17, ZNF615, WHAMMP2,
SUCO, SLC35F4, LAMA2, PEX1, ADD3, BNIP3P26, PICALM, PTPN21, USP34, BCLAF3, ZNF780B, ZNF471, SBF2, EMC2, OPA1, ZNF37A, RP11-210N13.1, STAG1, ZNF334, ZNF549, EVI5, RP11-255H23.5, NIPAL2, CCDC148, ESYT2,
METTL15, TCP11L2, FPGT, KATNAL1, UTS2B, MTND2P2, PDE5A, SPEF2, LPGAT1, TTC14, LNPK, DICER1, TPTEP1, WDR7, CHP2, FBXO32, ZKSCAN8, ZNF550, CAPS2, TOGARAM1, UEVLD, BIRC6, ZNF638, PAFAH1B1, TAS2R12P
